# cellular response to high light intensity

Organism: Canis lupus familiaris
Source: Gene Ontology annotations
Aspect: biological process
Evidence codes: IEA electronic annotation

Any process that results in a change in state or activity of a cell (in terms of movement, secretion, enzyme production, gene expression, etc.) as a result of a high light intensity stimulus.

Genes annotated directly (1):
- SLC24A4 (solute carrier family 24 member 4): involved in, IEA

Identifier: GO:0071486
Parent terms: is a response to high light intensity; is a cellular response to light intensity
